# protein K48-linked ubiquitination

Organism: Danio rerio
Source: Gene Ontology annotations
Aspect: biological process
Evidence codes: IBA biological aspect of ancestor; IDA direct assay; ISS sequence or structural similarity

A protein ubiquitination process in which a polymer of ubiquitin, formed by linkages between lysine residues at position 48 of the ubiquitin monomers, is added to a protein. K48-linked ubiquitination targets the substrate protein for degradation.

Genes annotated directly (6):
- amfrb (autocrine motility factor receptor b): involved in, IBA
- fbxo38 (F-box protein 38): involved in, IBA
- lnx2b (ligand of numb-protein X 2b): acts upstream of or within, IDA PMID:19668196
- rnf8 (ring finger protein 8, E3 ubiquitin protein ligase): involved in, ISS; IBA
- znrf1 (zinc and ring finger 1): involved in, ISS; IBA
- znrf2b (zinc and ring finger 2b): involved in, IBA

Genes annotated directly: involved in, ISS (6):
rnf152 hace1 klhl3 anapc15 rnf146 cdc26

Identifier: GO:0070936
Synonyms: protein K48-linked polyubiquitination
Parent terms: is a protein polyubiquitination
